# primary ciliary dyskinesia 13

Organism: Homo sapiens
Source: Rat Genome Database disease ontology annotations
Evidence codes: EXP inferred from experiment; IAGP association of genotype and phenotype

A primary ciliary dyskinesia that is characterized by inner and outer dynein arm defect, immotile cilia, and variable occurence of laterality defects and has material basis in homozygous or compound heterozygous mutation in the LRRC50 gene on chromosome 16q23-q24.

Genes annotated directly (1):
- DNAAF1 (dynein axonemal assembly factor 1): EXP from CTD; IAGP from ClinVar; IAGP from OMIM; 8 more

Identifier: DOID:0110618
Synonyms: CILD13; DNAAF1-related condition; DNAAF1-RELATED DISORDERS; primary ciliary dyskinesia 13, with or without situs inversus
Parent terms: is a primary ciliary dyskinesia
